Organism: Homo sapiens
Source: Harmonizome dataset HMDB Metabolites of Enzymes
Set type: metabolite
Association: protein-metabolite associations by manual literature curation
Measurement: association by literature curation

Genes (34):
- MOGAT2 (monoacylglycerol O-acyltransferase 2)
- DGAT1 (diacylglycerol O-acyltransferase 1)
- APOB (apolipoprotein B)
- LIPE (lipase E, hormone sensitive type)
- APOC3 (apolipoprotein C3)
- APOA4 (apolipoprotein A4)
- CPT2 (carnitine palmitoyltransferase 2)
- CETP (cholesteryl ester transfer protein)
- APOA1 (apolipoprotein A1)
- SLC27A1 (solute carrier family 27 member 1)
- DGAT2 (diacylglycerol O-acyltransferase 2)
- LIPF (lipase F, gastric type)
- CPT1B (carnitine palmitoyltransferase 1B)
- MGLL (monoglyceride lipase)
- MTTP (microsomal triglyceride transfer protein)
- MOGAT1 (monoacylglycerol O-acyltransferase 1)
- APOA5 (apolipoprotein A5)
- PNLIPRP1 (pancreatic lipase related protein 1)
- LIPA (lipase A, lysosomal acid type)
- MOGAT3 (monoacylglycerol O-acyltransferase 3)
- APOE (apolipoprotein E)
- PNLIPRP2 (pancreatic lipase related protein 2 (gene/pseudogene))
- CPT1A (carnitine palmitoyltransferase 1A)
- PNPLA4 (patatin like domain 4, phospholipase and triacylglycerol lipase)
- PNPLA3 (patatin like domain 3, 1-acylglycerol-3-phosphate O-acyltransferase)
- CD36 (CD36 molecule (CD36 blood group))
- LPL (lipoprotein lipase)
- PLB1 (phospholipase B1)
- LIPC (lipase C, hepatic type)
- P4HB (prolyl 4-hydroxylase subunit beta)
- LIPG (lipase G, endothelial type)
- CEL (carboxyl ester lipase)
- PNLIP (pancreatic lipase)
- CES1 (carboxylesterase 1)

Set: TG(22:1(13Z)/22:5(7Z,10Z,13Z,16Z,19Z)/22:5(7Z,10Z,13Z,16Z,19Z))
Link: http://www.hmdb.ca/metabolites/HMDB51881
